Organism: Homo sapiens
Source: miEAA, NPInter mature

microRNAs (1):
hsa-miR-106a-3p

microRNA set: RP11-279N8.3
